L-amino-acid oxidase activity
Macaca mulatta, Gene Ontology annotations

Catalysis of the reaction: an L-alpha-amino acid + H2O + O2 = a 2-oxocarboxylate + H2O2 + NH4+.

Identifier: GO:0001716
Parent terms: is a primary methylamine oxidase activity
Child terms with annotated genes: L-phenylalaine oxidase activity (1)
Aspect: molecular function
Evidence codes: IBA biological aspect of ancestor; IEA electronic annotation

Genes annotated directly (1):
- IL4I1 (interleukin 4 induced 1): enables, IBA; IEA
